Organism: Mus musculus
Source: Gene Ontology annotations
Aspect: molecular function
Evidence codes: IBA biological aspect of ancestor; IDA direct assay; IEA electronic annotation; ISO sequence orthology; ISS sequence or structural similarity

Genes annotated directly (12):
- Ep300 (E1A binding protein p300): enables, IDA PMID:23752591
- Hnrnpa2b1 (heterogeneous nuclear ribonucleoprotein A2/B1): enables, IDA PMID:18480465
- Hnrnpl (heterogeneous nuclear ribonucleoprotein L): enables, ISS; IEA; ISO
- Rbm20 (RNA binding motif protein 20): enables, IDA PMID:32187365; ISO; IEA
- Rbm24 (RNA binding motif protein 24): enables, IDA PMID:25313962
- Rbm4 (RNA binding motif protein 4): enables, ISS; IEA; ISO
- Rbm41 (RNA binding motif protein 41): enables, IBA
- Rbm7 (RNA binding motif protein 7): enables, ISO
- Rbpms (RNA binding protein gene with multiple splicing): enables, ISS; IEA; ISO
- Rnpc3 (RNA-binding region (RNP1, RRM) containing 3): enables, IBA
- Sox9 (SRY (sex determining region Y)-box 9): enables, IDA PMID:24191021
- Tardbp (TAR DNA binding protein): enables, IDA PMID:27378374

Further genes annotated to more specific terms (1):
- Elavl4 (ELAV like RNA binding protein 4)

GO term: pre-mRNA intronic binding
Binding to an intronic sequence of a pre-messenger RNA (pre-mRNA).
Identifier: GO:0097157
Synonyms: pre-messenger RNA intronic binding; pre-mRNA intron binding
Parent terms: is a pre-mRNA binding
Child terms with annotated genes: pre-mRNA intronic pyrimidine-rich binding (2)
